Disease: lung disease
Species: Saccharomyces cerevisiae S288C
Database: Alliance of Genome Resources disease annotations
Description: A lower respiratory tract disease in which the function of the lungs is adversely affected by narrowing or blockage of the airways resulting in poor air flow, a loss of elasticity in the lungs that produces a decrease in the total volume of air that the lungs are able to hold, and clotting, scarring, or inflammation of the blood vessels that affect the ability of the lungs to take up oxygen and to release carbon dioxide.
Identifier: DOID:850
Synonyms: LUNG DISEASE, NON-SPECIFIC; lung diseases; Pulmonary Disease; pulmonary diseases
Parent terms: is a lower respiratory tract disease
Child terms with annotated genes: lung-brain developmental disorder (1); respiratory failure (11); pulmonary alveolar proteinosis (1); newborn respiratory distress syndrome (5); alpha 1-antitrypsin deficiency (1); cystic fibrosis (13); acute chest syndrome (2); obstructive lung disease (60); pulmonary tuberculosis (12); interstitial lung disease (34); lymphangioleiomyomatosis (8); pneumonia (11); pulmonary artery disease (2); pulmonary hypertension (58); hepatopulmonary syndrome (1); Lung Injury (16); Lung Neoplasms (138); Fungal Lung Diseases (2); Bacterial Lung Diseases (4)
Evidence codes: IEA electronic annotation

Associated genes (32):
- ECM38 (gamma-glutamyltransferase): marker via orthology, IEA based on Ggt5 (Rno)
- SCH9 (serine/threonine protein kinase SCH9): marker via orthology, IEA based on Akt1 (Rno)
- DAL80 (Dal80p): marker via orthology, IEA based on Gata2 (Rno)
- TOR2 (phosphatidylinositol kinase-related protein kinase TOR2): implicated via orthology, IEA based on MTOR (Hsa)
- GTT2 (glutathione transferase GTT2): implicated via orthology, IEA based on GSTT1 (Hsa)
- CTA1 (catalase A): marker via orthology, IEA based on Cat (Rno) | implicated via orthology, IEA based on CAT (Hsa), Cat (Rno)
- HMX1 (Hmx1p): marker via orthology, IEA based on Hmox1 (Rno)
- ARP2 (actin-related protein 2): marker via orthology, IEA based on ACTR2 (Hsa)
- GZF3 (Gzf3p): marker via orthology, IEA based on Gata2 (Rno)
- GLR1 (glutathione-disulfide reductase GLR1): marker via orthology, IEA based on Gsr (Rno)
- MGM1 (dynamin-related GTPase MGM1): marker via orthology, IEA based on Opa1 (Rno)
- FKH1 (forkhead family transcription factor FKH1): marker via orthology, IEA based on Foxa1 (Rno)
- COX2 (cytochrome c oxidase subunit 2): marker via orthology, IEA based on Mt-co2 (Rno)
- GAT1 (Gat1p): marker via orthology, IEA based on Gata2 (Rno)
- IRE1 (bifunctional endoribonuclease/protein kinase IRE1): marker via orthology, IEA based on Ern1 (Rno)
- RAD26 (DNA-dependent ATPase RAD26): implicated via orthology, IEA based on ERCC6 (Hsa)
- YNR064C (epoxide hydrolase): implicated via orthology, IEA based on Ephx2 (Rno)
- SSL2 (TFIIH/NER complex ATPase/helicase subunit SSL2): implicated via orthology, IEA based on ERCC3 (Hsa)
- AAT2 (aspartate transaminase AAT2): marker via orthology, IEA based on Got1 (Rno)
- CLA4 (serine/threonine protein kinase CLA4): implicated via orthology, IEA based on Pak1 (Rno)
- FZO1 (mitofusin): marker via orthology, IEA based on Mfn1 (Rno), Mfn2 (Rno)
- AAH1 (adenine deaminase): marker via orthology, IEA based on Ada (Rno)
- SKO1 (Sko1p): marker via orthology, IEA based on CREB5 (Hsa)
- AQY1 (Aqy1p): marker via orthology, IEA based on Aqp5 (Rno)
- FIS1 (Fis1p): marker via orthology, IEA based on Fis1 (Rno)
- KAR2 (Hsp70 family ATPase KAR2): marker via orthology, IEA based on Hspa5 (Rno)
- STE20 (mitogen-activated protein kinase kinase kinase kinase STE20): implicated via orthology, IEA based on Pak1 (Rno)
- SKM1 (putative serine/threonine protein kinase SKM1): implicated via orthology, IEA based on Pak1 (Rno)
- CTT1 (catalase T): marker via orthology, IEA based on Cat (Rno) | implicated via orthology, IEA based on CAT (Hsa), Cat (Rno)
- ABF2 (DNA-binding protein ABF2): marker via orthology, IEA based on Hmgb1 (Rno)
- RAD3 (TFIIH/NER complex ATP-dependent 5'-3' DNA helicase subunit RAD3): implicated via orthology, IEA based on ERCC2 (Hsa)
- TOR1 (phosphatidylinositol kinase-related protein kinase TOR1): implicated via orthology, IEA based on MTOR (Hsa)

Further genes annotated to more specific terms (230):
YKU80, IDP2, CAK1, SMP1, SDH3, SIS1, SME1, FMS1, CTS2, YPR1, SPO1, RNY1, NDC80, RHO1, LTE1, SDH1, YPK9, HEM1, NSR1, HCS1, PLB3, FUS3, SDP1, SDH9, YCF1,
HMG2, CPR3, KSS1, AIM14, PTP1, HOG1, IDP3, HSP82, IRA1, MOD5, PRE3, MET12, ESS1, PTC4, SMF1, IKI3, FAA3, FUM1, SOD2, SAM1, MCM1, SHH3, RNR4, CYC1, GSH1,
SNF1, BDF2, MEC1, HXK1, APC2, AAT1, SET2, MUP1, MES1, GCN2, FOL2, STE7, ERV46, PKH2, HMT1, RLI1, SMB1, HSH49, LAP2, STH1, FAA4, TPD3, NOP13, ACS2, SSE1,
TUB2, PKH1, HCM1, FRE7, SPE2, VPS73, RAT1, MLP2, GLC3, MSH5, BCK1, BNA2, STI1, RAD10, NPL3, PTP3, ECO1, SWT21, FAA1, RSP5, SMF2, CPA2, SSA3, RNR1, EUG1,
EFT1, CKS1, RSC1, BXI1, BRN1, TDH1, CDD1, RPH1, SSA2, STE6, RAD9, NSG1, ARC35, ZWF1, MLP1, RAD52, HNT2, MUS81, BUD2, PDE2, PLC1, HMG1, BDF1, NSG2, SSA1,
MET13, ESBP6, HDA1, CYC8, JHD1, GCY1, TSC11, CDC73, RPO21, NMA111, GPA2, POL2, CPR1, RNR2, URA6, NGK1, RAD2, CDC15, YHP1, STE13, GCN5, PBS2, TEP1, TUB3, MSH2,
HYP2, COP1, DYS1, MNL1, SSE2, SOD1, SFA1, MLH1, TOK1, CIN8, PKC1, SIR2, MRS6, CSC1, NUF2, FRE8, PLB2, HSP60, SNF2, JHD2, HSC82, CAT2, EST2, PSR2, PLB1,
HXK2, ARC15, APL6, CRM1, GPA1, COY1, YJL070C, MCD1, YPR003C, HRD1, IRA2, DIA4, YVC1, TOP2, TDH3, SAM2, RAD4, PER1, AMD1, RPD3, RLM1, PDI1, HOS2, MSN5, ECM5,
HSL7, TDH2, YOR1, IDP1, SAM4, ANB1, DNM1, HST1, UTP21, RSC2, ORM1, SSA4, MSH3, SPE1, EFT2, POL30, CAR1, GIS1, ORM2, CYC7, ACS1, VVS1, RNR3, HOS1, LIA1,
ATP1, PSR1, FRE5, TEL1, SMF3
